Organism: Homo sapiens
Source: SMPDB, Enrichment Map gene sets

Genes (5):
CLOCK CRY1 CSNK1E NPR1 PER1

Pathway: Circadian Rhythms
Identifier: SMP0090831
